Gene list: MOR/CPR
Species: Homo sapiens
Database: Enrichr library DepMap WG CRISPR Screens Broad CellLines 2019
Set type: genes whose CRISPR knockout reduces the fitness of a cancer cell line
Resource: https://depmap.org/

Genes (427):
AAAS, ABCG1, ABT1, ACAD9, ACD, ACE, ACLY, ACTR3, ACTR5, ADAT3, ADNP, ADSS2, AHCYL1, AKR7A3, ALX3, AMD1, ANKS6, AP1G2, APC, ARID4B, ARPC2, ASH2L, ASPM, ATIC, ATP13A1,
ATP1B3, ATP2C1, ATP5F1A, ATP5MG, ATP5PB, ATP5PF, ATP5PO, BACC1, BCDIN3D, BET1, BPTF, BRD2, BRD8, C19orf25, CAD, CAMLG, CAMSAP2, CAND1, CARS2, CCDC6, CCDC93, CDCA3, CDH26, CDH3, CDH5,
CDK4, CEBPB, CENPP, CEP152, CEP55, CFB, CHD1, CHKA, CKAP2L, CLCC1, CMAS, CMIP, CNEP1R1, CNOT11, COA6, COMMD3, COMMD7, COMMD8, COP1, COX10, COX11, COX16, COX19, COX6A1, CREB1,
CS, CTBP2, CTDNEP1, CTU1, CUL7, CYB5B, CYB5R4, DARS2, DCAF6, DDA1, DDX39B, DERL2, DET1, DGCR8, DLD, DLST, DMRTA2, DNAJB12, DNAJB6, DNAJC13, DNAJC19, DNAJC5, DPH1, DPH5, DPPA2,
DPPA5, DPY30, DTD2, DUSP6, EEF1E1, EGLN1, EGLN2, EIF2AK4, EIF5AL1, ELMO2, ELOF1, ELOVL1, EML2-AS1, ENSA, EP300, EPC2, EPS8L3, ESPN, FABP5, FAM174C, FAM186A, FBXW11, FEM1C, FLVCR1, FOSL1,
FOXC2, FOXD4L1, FPGS, FTH1, FZR1, GADD45GIP1, GART, GATC, GCSH, GGNBP2, GMEB2, GOLGA6B, GOLGA6L10, GPAT2, GPHRA, GPR179, GPR61, GTF2H2, GTF2I, GTF3C3, GTPBP10, HCRTR1, HDAC7, HEATR3, HNRNPCL1,
HOXD11, HS6ST1, IBA57, IDH3A, IGSF3, IL1R1, INO80B, INTS12, IPPK, IRX3, ISCA1, ITGAV, ITPK1, JUN, KCNA10, KCTD10, KDSR, KIAA1143, KIF20A, KIF2A, KLF7, KMT2D, KPNA6, KRAS, KRT17,
KXD1, LCE1E, LCMT1, LDB1, LDLR, LEMD2, LENG1, LEO1, LHX1, LIAS, LIG1, LIG3, LIMS1, LIN52, LIN54, LIPT1, LTB4R2, LURAP1, LYRM2, MAEA, MAP2K7, MAPKAP1, MAPRE1, MARCHF9, MCM10,
MCRS1, MDC1, MED27, MED31, MET, MGAT1, MGAT2, MIB1, MIMS1, MMAB, MRPL22, MRPL23, MRPL24, MRPL30, MRPL37, MRPL46, MRPL47, MRPL51, MRPS17, MRPS18C, MRPS2, MRPS28, MRPS30, MT1G, MTERF3,
MTERF4, MTRF1L, MXRA7, MYCBP, MYO15A, NAMPT, NCOA4, NCOA5, NDUFA10, NDUFA3, NDUFA5, NDUFA9, NDUFAF1, NDUFAF4, NDUFAF5, NDUFAF7, NDUFB3, NDUFB5, NDUFB7, NDUFB9, NDUFC2, NDUFS1, NDUFS7, NDUFS8, NDUFV1,
NDUFV2, NEUROG3, NFATC2IP, NFYA, NISCH, NME2, NPIPB5, NSRP1, NSUN4, NUBPL, NUFIP1, NUP58, OGA, OGDH, OPA1, OPRL1, OR10C1, OR2A1, OR6C6, OS9, OST4, PABIR1, PAGR1, PAICS, PAXIP1,
PCED1B, PDCD6IP, PDCL3, PDS5A, PDSS1, PEF1, PEX1, PFAS, PGP, PGPEP1, PI4KB, PIGH, PMM2, POLG, POLQ, PPCDC, PPME1, PPP2R2A, PRAMEF5, PRKAR1A, PRODH, PRP4K, PSAT1, PSME2, PSPC1,
PTCD1, PTDSS1, PTPN1, PXN, QRICH1, RAB10, RAB22A, RAB7A, RANBP10, RANBP3, RAPGEFL1, RB1CC1, RBM33, RELA, RFK, RHEB, RMND1, RMND5A, RPIA, RPL13A, RPUSD4, RRAD, RRAGC, SAMD4A, SAMHD1,
SAP130, SCAF4, SCO1, SDC3, SEPHS1, SEPTIN2, SETD1B, SGPP1, SHMT1, SLBP, SLC25A28, SLC26A10P, SLC35A1, SLC38A2, SLC39A10, SLC3A2, SLC4A7, SLC7A1, SMARCA2, SMARCA5, SMCR8, SMIM7, SOX9, SP1, SP2,
SPAG4, SPDYE1, SPPL2C, SPTSSA, SQLE, SRSF4, STAMBP, STK11, STT3B, STUB1, SUGP2, SYPL2, SYT15, SYVN1, TAF12, TAF1A, TAF4, TANK, TBC1D3F, TBP, TEFM, TFB1M, TIMMDC1, TIPRL, TMED10,
TMEM39B, TMEM82, TMEM97, TPM4, TRAPPC2L, TRIM49C, TRIP12, TRMT10C, TRMT6, TRMT61A, TRNAU1AP, TROAP, TRUB2, TSC2, TSC22D2, TSSK3, TUBA3D, TWF1, TYMS, UBE2C, UBIAD1, UCHL5, UFC1, UGP2, UMPS,
UNC119B, UQCC2, UQCR10, USH1G, VCPIP1, VPS16, VPS39, VPS45, WARS2, WASHC3, WASHC4, WASHC5, WBP4, WDR83, WSB2, WWTR1, XPO6, YAF2, ZBTB7A, ZC3H13, ZEB2, ZGPAT, ZNF133, ZNF335, ZNF469,
ZNF551, ZNF593
